# Short fourth metatarsal

Organism: Homo sapiens
Source: DisGeNET, all sources
Class: Finding

Score 0.1 to 0.3 (8):
- EZH2 (enhancer of zeste 2 polycomb repressive complex 2 subunit)
- PEX7 (peroxisomal biogenesis factor 7)
- PHYH (phytanoyl-CoA 2-hydroxylase)
- USP7 (ubiquitin specific peptidase 7)
- DCHS1 (dachsous cadherin-related 1)
- HUWE1 (HECT, UBA and WWE domain containing E3 ubiquitin protein ligase 1)
- FAT4 (FAT atypical cadherin 4)
- PIGS (phosphatidylinositol glycan anchor biosynthesis class S)

UMLS: C1848514
